Organism: Homo sapiens
Source: Enrichr library Rummagene signatures
Set type: gene sets mined from supplementary tables of open-access papers
Resource: https://rummagene.com/

Labelled up (10):
TLE3, SCG2, OPHN1, ADGRG1, LDB1, RASA1, RTN1, TLE1, MYH9, L1CAM

Gene list: PMC5364060-NIHMS808256-supplement-supp table1.xlsx-ST1b-G2M Pathways Up - Genes-Hedgehog Signaling
Study: PMC5364060
